Organism: Mus musculus
Source: Gene Ontology annotations
Aspect: biological process
Evidence codes: IEA electronic annotation; IMP mutant phenotype; ISO sequence orthology

Genes annotated directly (5):
- Notch1 (notch 1): involved in, ISO; IEA
- Acvr1 (activin A receptor, type 1): involved in, IMP (part of endocardial cushion formation) PMID:16140292
- Jag1 (jagged 1): involved in, ISO
- Tgfb2 (transforming growth factor, beta 2): involved in, IMP (part of response to retinoic acid) PMID:22186728
- Emp2 (epithelial membrane protein 2): involved in, IMP PMID:30773261

Further genes annotated to more specific terms (4):
Eng, Twist1, Tgfbr1, Tgfbr2

GO term: positive regulation of cardiac epithelial to mesenchymal transition
Any process that starts or increases the rate, frequency or extent of cardiac epithelial to mesenchymal transition, a transition where a cardiac epithelial cell loses apical/basolateral polarity, severs intercellular adhesive junctions, degrades basement membrane components and becomes a migratory mesenchymal cell.
Identifier: GO:0062043
Parent terms: is a positive regulation of epithelial to mesenchymal transition; is a regulation of cardiac epithelial to mesenchymal transition
Regulates: positively regulates cardiac epithelial to mesenchymal transition
Child terms with annotated genes: positive regulation of endocardial cushion to mesenchymal transition (1); positive regulation of epithelial to mesenchymal transition involved in endocardial cushion formation (4)
